microRNA set: ENOSF1
Species: Homo sapiens
Database: miEAA, miRTarBase mature

microRNAs (3):
- hsa-miR-192-5p
- hsa-miR-26b-5p
- hsa-miR-34b-3p
